Organism: Homo sapiens
Source: Alliance of Genome Resources disease annotations
Evidence codes: IAGP association of genotype and phenotype; IDA direct assay; IEA electronic annotation; IEP expression pattern; IMP mutant phenotype

Associated genes (110):
- APOE (apolipoprotein E): implicated, IAGP PMID:17454231
- ARC (activity regulated cytoskeleton associated protein): marker via orthology, IEA based on Arc (Rno)
- ARRB1 (arrestin beta 1): implicated via orthology, IEA based on Arr2 (Dme)
- ATOH7 (atonal bHLH transcription factor 7): implicated via orthology, IEA based on ato (Dme)
- ATP1A1 (ATPase Na+/K+ transporting subunit alpha 1): marker via orthology, IEA based on Atp1a1 (Rno)
- ATP1A3 (ATPase Na+/K+ transporting subunit alpha 3): implicated, IAGP PMID:24468074; IAGP
- ATP1B1 (ATPase Na+/K+ transporting subunit beta 1): marker via orthology, IEA based on Atp1b1 (Rno)
- BCAP31 (B cell receptor associated protein 31): implicated, IAGP PMID:24011989
- BDNF (brain derived neurotrophic factor): marker via orthology, IEA based on Bdnf (Rno)
- BSND (barttin CLCNK type accessory subunit beta): implicated, IAGP PMID:11687798
- CALB1 (calbindin 1): marker via orthology, IEA based on Calb1 (Rno)
- CAMK2A (calcium/calmodulin dependent protein kinase II alpha): marker via orthology, IEA based on Camk2a (Rno)
- CAMK2B (calcium/calmodulin dependent protein kinase II beta): marker via orthology, IEA based on Camk2b (Rno)
- CAT (catalase): implicated, IAGP PMID:17567781 | marker via orthology, IEA based on Cat (Rno) | marker, IEP PMID:18212468
- CCS (copper chaperone for superoxide dismutase): implicated via orthology, IEA based on CCS1 (Sce)
- CDH23 (cadherin related 23): implicated, IAGP PMID:16598924
- CFI (complement factor I): marker via orthology, IEA based on Cfi (Rno)
- CLCNKA (chloride voltage-gated channel Ka): implicated, IAGP PMID:15044642
- CNTN1 (contactin 1): marker via orthology, IEA based on Cntn1 (Rno)
- DIAPH1 (diaphanous related formin 1): implicated, IAGP PMID:9360932
- DNAAF4 (dynein axonemal assembly factor 4): implicated via orthology, IEA based on Dnaaf4 (Dme)
- DNAH17 (dynein axonemal heavy chain 17): implicated via orthology, IEA based on Dhc93AB (Dme)
- DNAH5 (dynein axonemal heavy chain 5): implicated via orthology, IEA based on Dhc1 (Dme)
- DNAH8 (dynein axonemal heavy chain 8): implicated via orthology, IEA based on Dhc1 (Dme)
- DNAH9 (dynein axonemal heavy chain 9): implicated via orthology, IEA based on Dhc93AB (Dme)
- DNAI2 (dynein axonemal intermediate chain 2): implicated via orthology, IEA based on Dnai2 (Dme)
- EDN1 (endothelin 1): implicated, IAGP PMID:19358249
- EDNRB (endothelin receptor type B): implicated via orthology, IEA based on Ednrb (Rno)
- EYA4 (EYA transcriptional coactivator and phosphatase 4): implicated, IAGP PMID:15735644
- F2 (coagulation factor II, thrombin): implicated, IDA PMID:18636032; IAGP PMID:17334320
- F5 (coagulation factor V): implicated, IAGP PMID:16015153
- GABRA1 (gamma-aminobutyric acid type A receptor subunit alpha1): marker via orthology, IEA based on Gabra1 (Rno)
- GAD1 (glutamate decarboxylase 1): marker via orthology, IEA based on Gad1 (Rno)
- GAP43 (growth associated protein 43): marker via orthology, IEA based on Gap43 (Rno)
- GAS2 (growth arrest specific 2): implicated via orthology, IEA based on Gas2 (Mmu)
- GATA3 (GATA binding protein 3): implicated, IAGP PMID:10935639
- GJA1 (gap junction protein alpha 1): implicated, IAGP PMID:11741837
- GJB2 (gap junction protein beta 2): implicated, IAGP PMID:10633133; IAGP PMID:20022641; IAGP PMID:21227513; 7 more | marker via orthology, IEA based on Gjb2 (Rno)
- GJB3 (gap junction protein beta 3): implicated, IAGP PMID:19050930; IAGP PMID:9843210
- GJB6 (gap junction protein beta 6): implicated, IAGP PMID:20022641; IAGP PMID:23554706; IAGP PMID:23668481
- GPSM2 (G protein signaling modulator 2): implicated, IAGP PMID:20602914; IAGP PMID:21348867; IAGP PMID:22578326; 1 more
- GPX3 (glutathione peroxidase 3): implicated, IAGP PMID:28738977
- GSDME (gasdermin E): implicated, IAGP PMID:9771715
- GSTM1 (glutathione S-transferase mu 1): implicated, IAGP PMID:17513527; IAGP PMID:19643173
- GSTT1 (glutathione S-transferase theta 1): implicated, IAGP PMID:16535824; IAGP PMID:22965834
- HLA-B (major histocompatibility complex, class I, B): implicated, IAGP PMID:15855027; IAGP PMID:2909230
- HLA-DQA1 (major histocompatibility complex, class II, DQ alpha 1): implicated, IAGP PMID:11493203
- HLA-DRB1 (major histocompatibility complex, class II, DR beta 1): implicated, IAGP PMID:11099146; IAGP PMID:8712634; IAGP PMID:16303674
- HSPA1A (heat shock protein family A (Hsp70) member 1A): implicated, IAGP PMID:17009596; IAGP PMID:22922572
- HSPA1B (heat shock protein family A (Hsp70) member 1B): implicated, IAGP PMID:18813331; IAGP PMID:22922572
- HSPA1L (heat shock protein family A (Hsp70) member 1 like): implicated, IAGP PMID:17009596; IAGP PMID:22922572
- ICAM1 (intercellular adhesion molecule 1): implicated via orthology, IEA based on Icam1 (Rno)
- IFNG (interferon gamma): marker, IEP PMID:19684145 | implicated, IDA PMID:15937357
- IGF1 (insulin like growth factor 1): implicated, IDA PMID:21108784; IAGP | marker, IEP PMID:16585854
- IL2 (interleukin 2): implicated, IDA PMID:9693304
- IL4R (interleukin 4 receptor): implicated, IAGP PMID:16280132
- IL6 (interleukin 6): implicated, IAGP PMID:22385075 | marker via orthology, IEA based on Il6 (Rno) | marker, IEP PMID:11189185
- ITGA2 (integrin subunit alpha 2): implicated, IAGP PMID:16525573; IAGP PMID:22948415
- KCNJ10 (potassium inwardly rectifying channel subfamily J member 10): marker via orthology, IEA based on Kcnj10 (Rno)
- KCNQ4 (potassium voltage-gated channel subfamily Q member 4): implicated, IAGP PMID:10369879
- LTA (lymphotoxin alpha): implicated, IAGP PMID:19833626
- MBL2 (mannose binding lectin 2): implicated, IAGP PMID:23246423
- MMP1 (matrix metallopeptidase 1): implicated, IAGP PMID:21154774
- MRPS12 (mitochondrial ribosomal protein S12): implicated via orthology, IEA based on tko (Dme)
- MTHFR (methylenetetrahydrofolate reductase): implicated, IAGP PMID:15775757; IAGP PMID:20798492
- MTR (5-methyltetrahydrofolate-homocysteine methyltransferase): implicated, IAGP PMID:16778415
- MYH14 (myosin heavy chain 14): implicated, IAGP PMID:15015131
- MYH9 (myosin heavy chain 9): implicated, IAGP PMID:26226608; IAGP PMID:11023810
- MYO15A (myosin XVA): implicated, IAGP PMID:9603736
- MYO1A (myosin IA): implicated, IAGP PMID:12736868
- MYO6 (myosin VI): implicated, IAGP PMID:11468689
- MYO7A (myosin VIIA): implicated, IAGP PMID:24194196
- NAT2 (N-acetyltransferase 2): implicated, IAGP PMID:16369173
- NGF (nerve growth factor): marker, IEP PMID:14587217
- NHERF1 (NHERF family PDZ scaffold protein 1): implicated via orthology, IEA based on nherf1a (Dre)
- NOB1 (NIN1 (RPN12) binding protein 1 homolog): marker via orthology, IEA based on Nob1 (Rno)
- NOS3 (nitric oxide synthase 3): implicated, IAGP PMID:23560644
- NR3C1 (nuclear receptor subfamily 3 group C member 1): marker via orthology, IEA based on Nr3c1 (Rno)
- OGG1 (8-oxoguanine DNA glycosylase): implicated, IAGP PMID:24599382
- OPN4 (opsin 4): implicated via orthology, IEA based on Rh5 (Dme), Rh6 (Dme)
- PATJ (PATJ crumbs cell polarity complex component): implicated via orthology, IEA based on inaD (Dme)
- PNPT1 (polyribonucleotide nucleotidyltransferase 1): implicated, IAGP PMID:23084290
- PON2 (paraoxonase 2): implicated, IAGP PMID:23327886
- PROC (protein C, inactivator of coagulation factors Va and VIIIa): implicated, IDA PMID:25108045
- PSMC3 (proteasome 26S subunit, ATPase 3): implicated via orthology, IEA based on psmc3 (Dre)
- PTGDS (prostaglandin D2 synthase): marker via orthology, IEA based on Ptgds (Rno)
- SCARB1 (scavenger receptor class B member 1): implicated via orthology, IEA based on santa-maria (Dme)
- SELL (selectin L): marker via orthology, IEA based on Sell (Rno)
- SERPINE1 (serpin family E member 1): implicated, IAGP PMID:22672326
- SIRT3 (sirtuin 3): marker via orthology, IEA based on Sirt3 (Rno)
- SLC12A2 (solute carrier family 12 member 2): marker via orthology, IEA based on Slc12a2 (Rno) | implicated, IAGP
- SLC26A5 (solute carrier family 26 member 5): implicated, IAGP PMID:23554706 | marker via orthology, IEA based on Slc26a5 (Rno)
- SLC44A4 (solute carrier family 44 member 4): implicated via orthology, IEA based on slc44a4 (Dre)
- SLC7A14 (solute carrier family 7 member 14): implicated via orthology, IEA based on Slc7a14 (Mmu)
- SLC7A8 (solute carrier family 7 member 8): implicated via orthology, IEA based on Slc7a8 (Mmu)
- SLITRK6 (SLIT and NTRK like family member 6): implicated via orthology, IEA based on Slitrk6 (Mmu)
- SOD1 (superoxide dismutase 1): implicated, IAGP PMID:19895330; IAGP PMID:22931816
- SOD2 (superoxide dismutase 2): implicated, IAGP PMID:15345661; IAGP PMID:20534900 | marker via orthology, IEA based on Sod2 (Rno)
- STRC (stereocilin): implicated, IAGP PMID:11687802
- TBC1D24 (TBC1 domain family member 24): implicated, IAGP PMID:24729539
- TBX1 (T-box transcription factor 1): implicated, IAGP PMID:32110744
- TECTA (tectorin alpha): implicated, IAGP PMID:9590290; IAGP PMID:9949200
- TMC1 (transmembrane channel like 1): implicated, IAGP PMID:11850618
- TMIE (transmembrane inner ear): implicated, IAGP PMID:12145746
- TMPRSS3 (transmembrane serine protease 3): implicated, IAGP PMID:11137999
- TMTC2 (transmembrane O-mannosyltransferase targeting cadherins 2): implicated, IAGP PMID:27311106
- TNF (tumor necrosis factor): marker, IEP PMID:19684145; IEP PMID:11189185 | implicated, IMP PMID:16988499; IDA PMID:23165380 | marker via orthology, IEA based on Tnf (Rno)
- WFS1 (wolframin ER transmembrane glycoprotein): implicated, IAGP PMID:11709537; IAGP PMID:23595122; IAGP PMID:12107816
- WHRN (whirlin): implicated, IAGP PMID:12833159
- ZMYND10 (zinc finger MYND-type containing 10): implicated via orthology, IEA based on Zmynd10 (Dme)

Associated genes: implicated, IAGP (6):
- FGF3 (fibroblast growth factor 3)
- GGPS1 (geranylgeranyl diphosphate synthase 1)
- IARS2 (isoleucyl-tRNA synthetase 2, mitochondrial)
- NAA80 (N-alpha-acetyltransferase 80, NatH catalytic subunit)
- RRM2B (ribonucleotide reductase regulatory TP53 inducible subunit M2B)
- VPS33B (VPS33B late endosome and lysosome associated)

Shown not to apply (8):
- CDH23 : not implicated, IAGP PMID:16598924; IAGP PMID:22581638
- F2 : not implicated, IAGP PMID:16572609
- F5 : not implicated, IAGP PMID:16572609
- GJB3 : not implicated, IAGP PMID:15276679
- GJB6 : not implicated, IAGP PMID:21227513; IAGP PMID:22186156
- GSTM1 : not implicated, IAGP PMID:15891640; IAGP PMID:16535824
- GSTT1 : not implicated, IAGP PMID:15811702; IAGP PMID:15891640
- MTHFR : not implicated, IAGP PMID:16572609

Further genes annotated to more specific terms (191):
ABCC1, ACTA1, ACTA2, ACTB, ACTBL2, ACTC1, ACTG1, ACTG2, ACTL7A, ADCY1, ADGRV1, AFG2B, AIFM1, ARSG, ATOH1, ATP11A, ATP2B2, ATP6V0A4, ATP6V1B1, BCS1L, BDP1, CABP2, CCDC50, CD164, CDC14A,
CDC14B, CDC14C, CEACAM16, CIB2, CISD2, CLCNKB, CLDN14, CLDN9, CLIC5, CLRN1, CLRN2, COCH, COL11A1, COL11A2, COL4A6, CRYM, DACT1, DCDC2, DIABLO, DIAPH2, DIAPH3, DLX5, DMXL2, DNMT1, DSPP,
ELMOD3, EPHA10, EPS8, EPS8L2, ESPN, ESPNL, ESRP1, ESRRB, FDXR, FOXI1, GAB1, GIPC3, GPR156, GPRASP2, GRAP, GRB2, GREB1L, GRHL2, GRXCR1, GRXCR2, HARS1, HARS2, HGF, HOMER2, HOXA1,
ILDR1, KARS1, KCNJ12, KCNJ14, KCNJ16, KCNJ18, KCNJ2, KCNJ4, KITLG, KLC4, LHFPL3, LHFPL4, LHFPL5, LHX3, LMX1A, LOXHD1, LRP2, LRTOMT, MAF, MAP1B, MARVELD2, MCM2, MET, MINAR2, MIR96,
MITF, MLPH, MPZ, MPZL2, MSRB3, MYH10, MYH11, MYO3A, MYO5A, MYO5B, MYO5C, NARS2, NLRP3, NMNAT1, OPA1, OSBPL2, OTOA, OTOF, OTOG, OTOGL, P2RX2, PAX3, PCDH15, PDE1C, PDZD7,
PEX1, PI4KB, PJVK, PKHD1L1, PLS1, PMP22, POTEKP, POU3F4, POU4F3, PPIP5K2, PRPS1, PRPS1L1, PRPSAP1, PRPSAP2, PTPRQ, RAB27A, RDX, REST, RIPOR2, ROR1, S1PR2, SALL1, SALL2, SALL3, SALL4,
SCD5, SERPINB6, SIX1, SLC17A8, SLC19A2, SLC19A3, SLC26A4, SLC29A3, SLC4A11, SLC4A7, SLC52A1, SLC52A2, SLC52A3, SLC9A1, SMPX, SPNS2, STRCP1, STX4, SYNE4, THOC1, TIMM13, TIMM8A, TIMM8B, TMEM132E, TMEM43,
TMTC4, TNC, TOMT, TPRN, TRIOBP, TRMU, TRPV4, TRRAP, TSPEAR, UBR1, USH1C, USH1G, USH2A, USP48, WBP2, YAP1

Disease: sensorineural hearing loss
An inner ear disease that is characterized by hearing loss resulting from damage to the cochlea, auditory nerve and/or brainstem.
Identifier: DOID:10003
Synonyms: central hearing loss; cochlear hearing loss; perceptive deafness; perceptive hearing loss; perceptive hearing loss or deafness; sensorineural deafness
Parent terms: is a inner ear disease; is a Hearing Loss
Child terms with annotated genes: Usher syndrome (16); autosomal dominant nonsyndromic deafness (73); autosomal recessive nonsyndromic deafness (93); X-linked nonsyndromic deafness (9); Bart-Pumphrey syndrome (1); Bjornstad syndrome (1); Athabaskan brainstem dysgenesis syndrome (1); Brown-Vialetto-Van Laere syndrome (3); Townes-Brocks syndrome (5); autosomal dominant cerebellar ataxia, deafness and narcolepsy (1); cortical deafness (14); EAST syndrome (7); MYH-9 related disease (4); Pendred syndrome (2); Griscelli syndrome (5); hypoparathyroidism-deafness-renal disease syndrome (1); combined pituitary hormone deficiency 3 (1); autosomal recessive distal renal tubular acidosis 3 with or without sensorineural hearing loss (1); early-childhood-onset neurodegeneration with retinitis pigmentosa, sensorineural hearing loss, and demyelinating peripheral neuropathy (1); otospondylomegaepiphyseal dysplasia, autosomal recessive (1); autosomal recessive spinocerebellar ataxia 19 (1); Heimler syndrome 1 (1); split hand-foot malformation 1 with sensorineural hearing loss (1); ocular albinism with sensorineural deafness (1); thiamine-responsive megaloblastic anemia syndrome (2); Donnai-Barrow syndrome (1); Bartter disease type 4A (1); Bartter disease type 4b (2); Charcot-Marie-Tooth disease type 1E (1); Charcot-Marie-Tooth disease type 2J (1); Charcot-Marie-Tooth disease X-linked recessive 4 (1); dilated cardiomyopathy 1J (1); Wolfram syndrome 2 (1); uveal coloboma-cleft lip and palate-intellectual disability (1); histiocytosis-lymphadenopathy plus syndrome (1); craniofacial-deafness-hand syndrome (1); Vohwinkel syndrome (1); dominant optic atrophy plus syndrome (1); palmoplantar keratoderma-deafness syndrome (1); Marshall syndrome (1); corneal dystrophy-perceptive deafness syndrome (1); DOORS syndrome (1); high myopia-sensorineural deafness syndrome (1); Ayme-Gripp syndrome (1); aminoglycoside-induced deafness (1); spondyloepiphyseal dysplasia, sensorineural hearing loss, intellectual developmental disorder, and Leber congenital amaurosis (1); Johanson-Blizzard syndrome (1)
